Gene set: regulation of mitochondrial gene expression
Species: Homo sapiens
Database: Harmonizome dataset GO Biological Process Annotations 2025
Link: http://amigo.geneontology.org/amigo/term/GO:0062125
Set type: biological process
Association: gene-biological process associations from curated gene annotations
Measurement: association by literature curation

Genes (12):
- ALKBH1 (alkB homolog 1, histone H2A dioxygenase)
- LRPPRC (leucine rich pentatricopeptide repeat containing)
- TSFM (Ts translation elongation factor, mitochondrial)
- MTRES1 (mitochondrial transcription rescue factor 1)
- METTL4 (methyltransferase 4, N6-adenosine)
- NSUN3 (NOP2/Sun RNA methyltransferase 3)
- MTG2 (mitochondrial ribosome associated GTPase 2)
- KANSL3 (KAT8 regulatory NSL complex subunit 3)
- KANSL1 (KAT8 regulatory NSL complex subunit 1)
- MTG1 (mitochondrial ribosome associated GTPase 1)
- SHMT2 (serine hydroxymethyltransferase 2)
- KAT8 (lysine acetyltransferase 8)
